Organism: Homo sapiens
Source: Harmonizome dataset HMDB Metabolites of Enzymes
Set type: metabolite
Association: protein-metabolite associations by manual literature curation
Measurement: association by literature curation

Genes (34):
- CPT1B (carnitine palmitoyltransferase 1B)
- MGLL (monoglyceride lipase)
- CPT1A (carnitine palmitoyltransferase 1A)
- LIPE (lipase E, hormone sensitive type)
- APOE (apolipoprotein E)
- CEL (carboxyl ester lipase)
- APOA4 (apolipoprotein A4)
- DGAT1 (diacylglycerol O-acyltransferase 1)
- DGAT2 (diacylglycerol O-acyltransferase 2)
- PLB1 (phospholipase B1)
- PNLIPRP1 (pancreatic lipase related protein 1)
- CETP (cholesteryl ester transfer protein)
- MTTP (microsomal triglyceride transfer protein)
- CD36 (CD36 molecule (CD36 blood group))
- LIPF (lipase F, gastric type)
- MOGAT3 (monoacylglycerol O-acyltransferase 3)
- LIPC (lipase C, hepatic type)
- PNPLA4 (patatin like domain 4, phospholipase and triacylglycerol lipase)
- SLC27A1 (solute carrier family 27 member 1)
- PNPLA3 (patatin like domain 3, 1-acylglycerol-3-phosphate O-acyltransferase)
- APOC3 (apolipoprotein C3)
- P4HB (prolyl 4-hydroxylase subunit beta)
- MOGAT1 (monoacylglycerol O-acyltransferase 1)
- APOA5 (apolipoprotein A5)
- LIPA (lipase A, lysosomal acid type)
- LIPG (lipase G, endothelial type)
- PNLIP (pancreatic lipase)
- LPL (lipoprotein lipase)
- PNLIPRP2 (pancreatic lipase related protein 2 (gene/pseudogene))
- CPT2 (carnitine palmitoyltransferase 2)
- APOA1 (apolipoprotein A1)
- APOB (apolipoprotein B)
- CES1 (carboxylesterase 1)
- MOGAT2 (monoacylglycerol O-acyltransferase 2)

Gene list: TG(14:1(9Z)/20:3n6/18:2(9Z,12Z))
Link: http://www.hmdb.ca/metabolites/HMDB48146
